Testicular Hypogonadism
Homo sapiens, Enrichr library GeDiPNet 2023

Set type: genes associated with a disease
Resource: http://gedipnet.bicnirrh.res.in/

Genes (34):
AIP AIRE ALMS1 ANOS1 CDH23 CHD7 CISD2 CTNS DHH DUSP6 EIF2S3 FGF17 FGF8 FGFR1 FSHB GNRH1 GNRHR HS6ST1 KISS1 KISS1R MEN1 NR0B1 NR5A1 NSMF PROK2
PROKR2 SOX3 SOX9 SPRY4 SRY TAC3 TACR3 WDR11 WFS1
